Organism: Homo sapiens
Source: Harmonizome dataset GWASdb SNP-Disease Associations (part 2 of 2)
Set type: disease
Association: gene-disease associations by manual GWAS curation
Measurement: genetic association by data aggregation from genome-wide association and other genetic association studies

Genes, continued:
ARMH3, MPZL3, TJP2, NUGGC, LAMC2, RSPH6A, PRTFDC1, CAMK4, KDM4A, TAS1R1, ARMC9, HAL, SERPINF2, PDE1A, CUEDC1, TNRC6B, RPL6, CYP1B1-AS1, BCL11A, PYHIN1, OPTC, ITGB3, ZNF639, LEF1, CASD1,
SLC2A12, PTPN14, SLC24A3, RETREG2, SYT11, AHCTF1, DNM1, YWHAQ, CLASP2, CHD2, DDX4, SH3TC2, TXN, NUCKS1, C10orf90, SLC30A4, CLEC12B, ENPP3, DAP, C6, OPRM1, SPATA7, ALDH5A1, RNF157, MARK2,
CWC15, ST6GAL1, CNGB3, SLC6A3, ETV3, DNMT1, CCN4, ATP6V1G2, POTEA, GLCCI1, PTGS2, TRIM54, PMVK, ATP6V1G2-DDX39B, RAC2, PTPN13, LRP6, ARRB1, IQSEC3, TMC7, PKMYT1, AAK1, WDR33, KIF13B, S100Z,
LPAR3, TUBA3C, IGSF9, SV2B, MORC1, OGDH, HLA-DQB2, SPTLC1, SLC4A10, SF3B4, PRPF6, MTDH, SMCP, PGLYRP3, CDC42BPA, LRRC55, LMNTD1, BEND3, MEST, BCL2, NUP98, ZNF536, GIT2, FN1, PLD5,
ISM1, SEMA6D, SLC9A4, FURIN, LOC285627, GLIPR2, TSPO2, MCOLN2, LACC1, SUFU, AQP4-AS1, FUT9, ZFP14, UBQLN1, ARFGEF3, HLA-F, EML5, AKAP6, SUCLG1, CD5L, CCDC181, LOC100130301, SNTG2, ZNF221, SNHG29,
DOCK2, CAPS2, VAV2, ODR4, AGO2, IDI2-AS1, PHB1, EPC1, ADAMTS2, CDH9, FIG4, SLC1A1, PHF10, UMODL1, BLTP2, MPV17, CCDC3, SLC18A1, IAH1, RASGRP3, TPTE2P1, PROCA1, ZFP64, PUM3, ZNF366,
USP2, TMCO1, SLC4A1, CCDC38, PKD1L1, ZNF213, CRTAC1, ADRA1D, SLC39A11, ATXN3, PLEKHO2, TFPI, SF3A1, WNT9B, MYO1E, SLC5A9, SPRR2B, FAM234A, KLHL3, BARX2, CLINT1, HEATR5B, SLCO2B1, PIGM, SLC26A6,
BTLA, HIF1A, CMTM7, ANO5, STYK1, EPB41L4B, USP47, DHODH, CENPQ, OR51E2, WDR4, SYT6, LINC00474, CLTB, SPG7, CHRM2, RHBG, TEKTL1, ARPP19, ZNF783, RNF125, PTGER3, TMEM164, GRM4, FERMT2,
ZNF534, EIF3L, BCAS4, POU5F1, TDRD10, TSG1, NLRP9, GABRA1, NAB1, UBE4B, NXPH1, DNAJC10, RGS13, DDX56, ITIH1, KLRK1, PSMD14, WWC2, DUSP14, ABLIM2, IRAK3, CTLA4, HAUS8, AKT3, ANO10,
SNX18, CSGALNACT2, PREP, SORBS3, IDNK, TRIM6, SLC12A3, LHFPL6, KCNJ1, NECAB1, PRR27, FBXL2, KLHL5, LINC00305, MTAP, TPRG1, PARVG, IBTK, ST3GAL5, OR5V1, NAA60, PPP2R5E, FCHO1, PLA2G2C, ATG5,
RHOBTB2, CPA6, REST, ACTR1A, LNX1, MYOF, PLPP4, INTS12, CDC20, MPL, SATB2, ANKRD11, CR1, ENOX1, UNQ6494, ADD2, PROM1, YAE1, CD6, CDK17, MEF2A, DGCR2, RASSF3, HADHA, DNAJC11,
APOL4, CFAP221, RALA, TEAD1, SNHG11, MIR1-1HG, GLRX, CHDH, ANK2, IDE, LRRIQ3, STYXL2, ARID5B, FAM114A1, PZP, CCDC88A, COQ7, FANK1, FTCD, USP13, MAP3K5, SEC61B, RAB6B, WIPI1, ATRN,
CAP2, MAPK10, MCMBP, RASSF6, UBP1, GPR158, STAC, SLC25A24, SEMA3C, PRP4K, LINC01600, DRC8, NWD1, DDX20, ANO6, CHRNB3, PCM1, CLDN10, GNRHR, ELK3, SELENOI, RBBP4, RAP1GDS1, TRIB2, EEF1A1,
ETV6, GDF2, UQCC2, TTC39C, H1-8, SLC68A1, RPH3AL, GAD2, IDI1, DCHS1, ZC3H11D, MTBP, BTNL2, LOC100129620, PAIP2B, NAV1, IL16, SACK1B, OTOG, IL21R, LPAR6, INTS3, EGFEM1P, ZSCAN32, ASB2,
ZC3H13, LOC100132891, MAST3, LGR5, RPS6KA2, SLC5A6, PRUNE2, NOL9, SLC6A5, VAMP3, CD163L1, SORBS1, CPM, IL4I1, PRDM10, CYLD, INPP5F, STOML3, VPS53, DYNC1H1, PPP2R1B, TANC2, MIA2, COL28A1, SLFN13,
CSGALNACT1, SIK2, ANO2, ARID3A, HOMER1, CAPN13, GBGT1, UNC5B, DBH, C6orf47, ZBTB42, MYEF2, EFEMP2, TIPRL, PLSCR4, GNAT3, THSD7A, C19orf12, CTR9, ANKRD36B, BCL2L2, ROCK2, ZNF334, BASP1, CCDC149,
RAX, CXCR2, DTNA, IL4R, PHTF2, LOC100506127, PARD3, PRAG1, DNAH17, NLGN4X, GDNF, MMS22L, NPPA, HNF4G, AP3S2, CALM1, BBX, NEK8, PCBP3, DELEC1, UBA2, ZNF804B, LOC100507424, LEKR1, BMP1,
MESD, NTN1, PART1, SP140L, BPIFB2, JPH2, MMUT, MATCAP2, ING3, EEF1E1, UGT1A6, EPAS1, PPM1K, CALD1, CPAMD8, SHROOM3, NLRP4, CDIN1, PDK4, CSF3R, LOC100506289, MDC1, KLK2, C1S, BARD1,
NETO1, SPMAP2L, CROT, ATRAID, GCDH, TFEB, LRRC4B, CRMP1, PIKFYVE, DEF6, CELF5, LOC285000, MYRIP, MMP16, NUP62, ODAM, AURKC, FER1L6, CNGB1, CEMIP, ILDR2, CASP3, ARHGEF4, SLC13A5, EBF2,
CYYR1, MAP4K3, TRIM17, C9orf72, DMGDH, PHYH, VDR, EMILIN2, BCKDHB, STRBP, PNOC, CMBL, TLE3, ZNF415, DACT3, TMX4, RNLS, ME2, FSCN1, PLXDC1, YIPF1, NAA50, ARHGAP20, EXOC6B, CLASP1,
NLRP11, MYO18A, CWC22, PSD4, MRGPRE, XPO4, MPPED1, ALG9, IL1R2, CPEB3, SLC2A14, MCPH1, PARVA, BRSK2, SVOPL, CLVS2, SEMA6A, LIPI, CD59, ALPK2, KIZ, DICER1-AS1, SGSM1, TRAPPC12, LRRC74A,
SEC23IP, PROS1, BEAN1, VCAN, PBX3, SLC1A3, SPRR2D, HEPACAM2, EXT2, TUBGCP3, PSMG4, CATSPERE, KCNK10, CPQ, MAMLD1, TLX1, INKA2, ZNF555, ST6GALNAC5, GPR148, FAT1, LRRC20, NKAIN3, LOC100507501, GTPBP4,
CAST, RFLNA, RGS7BP, PDGFRA, ZBTB7C, HACD3, USF3, PREX2, THBS4, EMX2OS, CFAP61, TOR1A, SKIC8, ZNF676, ZMYND8, SPRR1B, SIGLEC10, TSNARE1, NF2, TSPYL6, LOC644662, BLNK, SMYD4, RET, PNKD,
CAPN9, TRPV4, PLA2G4E, HGSNAT, TP53, DSTYK, CEP89, SMARCD2, NEDD4L, ADGRG7, SLAMF6, CHCHD6, CAMKMT, CARD11, CDH6, PPP1R18, LINC00540, TBC1D8, ATF5, NXPH2, CCDC42, HS2ST1, FIP1L1, DDX52, KCNIP3,
EGLN3, SLCO4A1, OTOA, IDI2, PTPRE, SAFB, TMEM121B, UBE2K, STAT1, LENG8, CNRIP1, PDE11A, STOX1, SCML4, IQGAP2, UOX, MAPK9, LRRC43, ORC4, MTO1, CCND2, LOC399715, MREG, ITGB1, ZMIZ2,
LMO1, RALGPS1, P2RY12, TMEM169, FRAS1, SP4, ZNF26, IGFBP7, BCL2L11, TTC1, STK35, SRPRB, PSMD11, FLJ40288, SEMA6B, IFTAP, ANKRD55, GAD1, SENP3, SUCLG2, ADGRV1, IFNAR1, PCCA, TRAPPC6B, SUGCT,
ASRGL1, SERINC5, DGKH, XRCC5, ZNF516, ADAM28, DIRAS2, KANK1, NMUR2, MB, MED12L, ATAD2, PLEKHA5, MPRIP, MAP1B, SAMD5, TYRO3, GRAMD1C, HABP2, TMEM165, RNF216, KDSR, DNAH8, PRCD, NXN,
DENND1B, MELTF, ZNF84, TNFSF8, ZNF485, IKZF2, LOC100287329, BRINP2, SSC5D, KCNK17, SPTB, UST, ITGA1, C5orf34, PHF13, FLOT1, AGTPBP1, TMCO4, RIN3, TMEM45B, GCNT1, NF1, SPACA3, DENND1A, VWC2L,
ZNF891, PIGR, FSTL1, CEP164, ALKBH8, ATP6V1A, AOX2P, IK, MRTFA, MED27, HOOK3, PPP1R13B, CD38, MBL2, KIF26A, TUBD1, DNAH9, NCK2, STC1, SAMD3, SPMIP2, ZDHHC21, PGBD5, SHISA9, CFAP36,
GABRR2, STAT3, FAM178B, CR2, ZMYM5, DPYS, MSH2, PRKG2, SYK, LIG3, PPP2R2A, MARVELD2, SAFB2, BORCS8-MEF2B, MPDZ, TGM6, RHPN2, FAM241B, LOC100507462, ATE1, DHX32, SLC15A1, CTBP2, EPHX1, SINHCAF,
SCG3, SGSH, PKN2, SACS, PHGDH, CHST8, DCAF4, STK33, PDE7B, FYB1, IGF2, LOC644838, PPP6R3, ACSBG1, EDN3, LOC100507195, FXYD5, CLEC4M, NIPAL3, CCDC59, PLA2G4C, SHC4, ZHX1, GALNS, FRMD4B,
SRPK1, LINC00470, ST6GAL2, NCBP3, CDKL1, MAK, TIMELESS, HS3ST1, PKNOX1, ART1, LINC00507, PAX4, CGAS, IFI27L1, NAT10, CDKN1A, MCM10, BPIFB4, VPS50, PLCH1, QRFPR, ABCA5, SCNN1G, ZNF326, SLC25A37,
BAIAP2, PDSS2, CCDC85A, LOC729950, ZBP1, FYCO1, CCDC68, UBE3C, PLEKHS1, RBFOX2, LOC100131347, CPE, AGXT, SMOC1, PTX3, GRIP2, JAKMIP2, NCKAP5, EPDR1, TNFAIP6, LINC00343, USH1C, PEX7, SCFD1, AP1M2,
MAPKAPK2, ERC1, RYBP, FAM81B, EXOC5, GAPVD1, COG5, ZNRF3, DIRC3, XYLT1, GALNT6, CTNNAL1, KRT13, UTRN, THAP2, ADAMTS9, KIFBP, SKI, ZNF462, DDX42, PTPRB, ATF6B, U2AF1, DDX60L, CYBA,
IFT43, SFMBT1, TSG101, GBE1, WDR19, MAP3K8, SAMD4A, E2F1, KRT1, MED24, TBC1D20, ZFR2, LOC253573, RAB4A, PCSK1, CDK15, FGD6, BNC1, ERI3, ADAM33, SPEG, TATDN1, HACD4, LDLRAD3, ESD,
RBM18, STX17, SH2D4A, GFRA2, PEX5L, TTC6, SLC15A4, SLC6A2, GPATCH2, ANLN, AADACL4, IQSEC1, CMAHP, FAM149A, STRADA, CYP3A4, ARHGAP6, IDO1, KRT82, LIPF, LCOR, ELP1, ABLIM3, NWD2, KCTD18,
PSMC5, HCG23, UBASH3A, PCGEM1, SNTB1, SOHLH2, PHRF1, CD48, FARP2, MAST2, LMO2, METTL25, LY6E, SLC38A3, TRIM22, MAPK4, CORO7, RAB31, REEP1, VPS13D, NPY, MAB21L4, HEG1, TMC3, SUN5,
AP1S3, CLDN24, ADCY9, TCTN3, AKNA, GNA14, CAVIN3, TNFRSF10B, GLRA3, BBC3, ABCA9, MEIS2, TEX36, CYP3A43, CBFA2T2, ESRRB, BMPR2, MRE11, FBXO5, TMEM8B, DCAF5, CDYL, TCF19, MORN1, ZNF580,
CWC27, LAMP1, PIK3R6, LOC100506023, TRAF1, FGFR1, ADORA1, KLHDC10, MLLT3, CPVL, CELSR1, ADGB, CABS1, WSCD2, NIPBL, LOC285768, PDILT, POU4F3, PRRX2, WDR90, SYT14, RETREG1, TECTA, TLN2, CGNL1,
AADAT, TMEM52B, MTA3, GYPA, ZAN, PTPN5, NUDCD1, LOC100129636, CASP9, FGF17, RFTN1, LOC100507205, BPIFB3, PPP1R17, HCG26, ROR2, CMC1, XRN2, HK2, EVA1C, HAND2-AS1, TRIM40, PDIA3, DPP4, STAT5B,
URM1, BID, KLHL8, OR6X1, MOB3B, TP53BP1, TMTC2, HLA-DQA2, SCARF2, SLC12A5, TRIM8, RAB40C, TMEM175, NLRP5, MACC1, TUSC3, EHF, ABRACL, LOC645949, DHRS12, KIAA0408, OSBPL8, CEP55, HDC, RSRP1,
PIK3C2B, AKR1C8, FAM76B, DCST1, GPHN, RBMS2, RNH1, PGBD1, SUPT3H, NQO1, GOLM2, SP110, PLEKHM3, NOL4, SYN2, TMEM128, PCSK6, ZEB2, PTDSS2, GREB1, FAXC, CAMK2D, PLA2R1, TIMP2, TMEM87A,
SCG2, ZNF23, CEMIP2, STK31, PDE6C, LRRK2, PSMB9, CWF19L2, CHST11, LOC100506272, DYNC1I1, CHRNA5, CC2D1A, KIF18A, NDUFAF6, ATP8B3, TXNL4A, MX1, WDFY2, ZNF311, ADSS2, TM6SF1, NFASC, FLNB, UQCC1,
HAGH, CEP112, MAGI3, KRT83, SLC16A6, CHORDC1, TRPC4, GCLC, GULP1, GABRB2, RFX2, NRG4, ANKRD42, MMP20, TGFB3, NUMA1, SEMA3A, SMG7, GZMK, LOC100131691, INS-IGF2, SLC8A3, SACK1F, CDAN1, NOVA1,
EMP2, MYO1B, ITPR1, SMPD1, LOC100507560, NTF3, LOC441035, ADAMTS3, PIGL, B3GAT1-DT, CATSPER2, WDR76, TGM7, SUMF1, GLI3, TET3, PPARGC1A, PLAUR, CYP2B7P, POMT2, CPLANE1, PIP5K1B, LYAR, LOC645177, RAD54L,
PPP2R5C, LINC03033, MBNL2, DHX16, LOC646736, CEP57, IDUA, LINC00309, ANO1, FAM53B, P2RY6, PIK3CD, CHST3, NOC3L, SUSD5, NRM, TLR3, COMMD1, NRCAM, METTL24, GALNT5, NFAM1, CCDC69, MPZ, LCMT2,
ANG, GABRB3, ACBD3, HLA-DMB, SLC6A20, JAG2, SLC45A2, FLJ33534, FAM124B, ITGA6, RRM1, MAN2A2, PSMB8, SOAT1, TARS1, CISD1, VASH2, ENAM, APP, UCP1, ABCC13, PPP1R37, GATA2, SIM1, OLFML1,
PON2, ZDHHC23, CACNA1S, CTTNBP2NL, ECSIT, DTL, UTS2B, TTLL8, CCDC73, E2F7, ROBO4, CCDC102A, BAZ1A, CCDC88B, SHLD2, TPP2, RXYLT1, ITGB1BP1, ZSCAN29, POLR1H, TTLL1, ASGR2, TIMM22, RTP4, CFAP95,
FAM47E, RSPH1, KPNA7, ZMYND11, POLG, CYRIB, RASL10B, NDRG1, RGSL1, LNX2, CNOT12, LAPTM4B, TMCC3, ADAMTS5, ZCCHC4, UBD, ZNF611, RAPGEF3, ARHGAP31, SCIN, TTLL6, TMEM105, LPCAT1, ABHD17C, SEC11C,
AKAP5, NUAK1, DDX31, TAFA2, CYP4F11, CDH12, KIAA0930, C13orf42, FARP1, BDH1, EXOC2, CAMK2A, CNTN2, INTS7, OSBPL3, RASA3, HPSE2, SOST, CACNA1D, OTX2-AS1, EBF3, CACNG3, HEXB, C5, ADRB1,
COL22A1, HECW1, FBXO7, RELCH, SPECC1L, LMOD1, TNKS, YTHDC1, GRAMD1B, TESMIN, C14orf132, NRG2, RHOJ, TRIM23, DHX37, PPWD1, DTX1, SFT2D1, SLC14A1, PAX6, ARHGAP12, FXN, INSC, ZFYVE1, PARM1,
M6PR, ADORA2B, RGS9, OSTF1, MACF1, DRC9, DHX33, USP44, ZNRF1, AOX1, FMN1, REXO2, DCLK1, EPHB2, CUX1, WDR86, C9, KRT85, STK3, FAM184B, VRK1, CD163, CRACD, ITPRID1, CHMP4C,
DSC1, WT1, PAFAH2, SLC13A3, LOC100506851, TOP3B, KCNK9, NRAP, FOXA1, HMGCLL1, SH2D5, LINC02393, SSBP3, TRABD2A, COL6A3, SLC17A8, ELANE, LUZP1, PAPLN, PGM2L1, KCNQ2, RING1, ZBTB1, DEMA1, RIPOR2,
ATP2A3, CC2D2A, ZNF665, LTF, SPATA13, TH, GATA6, PCAT4, JHY, CFB, CCDC170, ITGB6, TBX18, CYP4F3, CASQ2, SBNO2, PRKCG, ARSG, PEX13, LINC01121, FREM2, RUNX2, SHF, KCNJ6, BCHE,
BMP4, PAK4, ADGRL4, SLC8A1, PCYOX1, SOS1, KRT80, DNAJC15, NHERF1, TRPC3, ERP27, CHST9, SCNN1A, MAT1A, CSF2RB, NR1I2, TEAD4, APC, PTPRS, LINC00548, CASS4, MYL12A, NEK6, FER, LRRC2,
DSG4, NAT1, KCNC2, EIF4E3, REXO6P, CERKL, PLEKHA3, SLC4A4, IL40, PARD6G, MBD5, ADAMTS8, XKR5, TLL1, PHF21A, TSPAN18, OR1I1, RNF123, TLK1, HNF1B, KDR, LOC400794, HMCN2, SEC22B, GPR156,
PADI1, CALN1, HAPLN1, TRIM32, USP10, NR3C2, NTRK3, RSU1, VSTM4, ATP2C2, LOC340357, TTN, CDH17, PPP2R2B, DMRT3, LLGL2, TBC1D9, TTC28-AS1, TRPM8, RORB, ADAMTS17, BUB1B, ENPP4, ACTR1B, ABCA13,
RAB20, PLOD1, GABRP, VPS4B, ANXA5, EIF4G3, LIN7A, SEL1L2, SLC18A2, BZW2, PDLIM5, FKBP5, ABAT, SCLT1, ATP6V1B1, CTTN, MAP2K2, IRS1, RCAN1, GJB2, MC2R, TTC19, URGCP, CCDC148, SQOR,
AJAP1, ABR, PDS5A, PAN3, GUSBP11, ANO4, TARS3, BTBD9, RNF26, SH3RF2, ATXN7L1, GLP1R, ACOT12, TMEM213, SKAP1, EDEM1, HGD, SRP19, PCDH7, MAN1A1, TNC, DNAH14, FARS2, IL5RA, EVI5L,
CENPK, RHOT2, MS4A1, SLC25A21, CNTLN, KRT4, LRRC8D, XIRP2, LHCGR, MYB, EIF6, NR2C1, FMO2, KIF2B, DPPA4, KCNV1, TRIM10, MAP3K14, TNFAIP8, CFAP46, NREP, DKK3, SOX2-OT, WLS, RPAP3,
LRBA, CLIP4, KMO, ZHX3, ZNF45, BCL2L15, ZNF784, NELL2, VPS13B, SCN2B, NR4A3, GTF2A1L, C16orf78, NDUFS7, LHFPL2, LOC728755, UTP15, GAL, SULT1B1, ADAMTS18, NBN, ROR1, CMTR1, SCLY, HSP90AA6P,
FRA10AC1, CELF3, ATP6V0D1, PLAGL1, GUCY1B1, SYNPO2, TRIM39, CD86, CPT2, ZNF182, PLEKHD1, GAK, MIR3936HG, SLC22A4, SIRT3, PDCD10, IQUB, COL6A6, SLC2A8, PXDN, C12orf56, GAS7, CLIP1, IPMK, LAMA4,
POC5, OR52H1, PDZRN4, TPGS1, TIE1, MTUS1, NRIP1, CYP46A1, TRIM24, HPCAL4, INAVA, MAPT, LGR6, DHCR24, DHCR7, DMRT1, GM2A, LRRC27, GPX5, ADK, ELOVL7, OVCH1, SLC35D4, CACNG2, ZC2HC1B,
TAB2, EGF, MDS2, GLDC, VAMP8, UNC5D, PCDHB7, NCF4, AGBL4, SNX10, ELSPBP1, ZNF189, CRADD, KNTC1, ANXA13, LINC00290, RCAN3AS, ANXA3, ITPKB, FER1L6-AS1, CNPY3, CAB39, CIITA, PRELID2, IMP4,
CRAMP1, ZNF775, C1QTNF2, UBA3, LEMD1, SLC2A11, PGRMC2, METAP1, BFSP2, BCAR3, ST8SIA2, SLC25A48, CRACR2A, SNAPC3, LOC339862, FILIP1, TPR, GNAQ, PUS7, ENPP5, TMEM238, CPXM2, TADA2A, HSD17B14, GPRC5D,
ZCWPW2, RNF11, RBPMS, FGF7, SLC4A2, NDUFC2-KCTD14, ZDHHC7, LGALS3BP, PPP1R12A, PRR5, HPCA, PIK3R1, TFRC, MFAP2, PANK3, C20orf96, ZNF83, SEC16B, OR56A4, CARNMT1, OPA3, HIP1, ARHGAP8, SLC16A12, PYGL,
NCS1, PLIN3, LOC100505921, ZNF716, LAMC3, ATP8A1, SERPINF1, PCCB, GDI2, GALNT12, MED16, LOC388813, RGL4, OPN1SW, TOX, RGS8, CLK3, ELF5, ZNF331, EPN2, MYOM2, MLYCD, TBC1D22A, LOC100506016, ARID3B,
MNAT1, AFG1L, SNAP25, FETUB, FLJ45872, NBAS, EDNRB, CRX, HRH2, CASKIN2, RSPO2, STX2, ZCCHC14, CAMK2G, CES4A, ATP6V1G1, PADI4, SLC44A4, TAF5L, MTMR9LP, HHLA2, NFKBIZ, PRPSAP1, TESPA1, ATP6V0D2,
LOC646762, ARAP2, LOC729911, RSPO4, DROSHA, CDK14, MTURN, GARIN1B, MPP4, VCL, GLDN, VAX2, ELP4, ZNF592, ACAT1, ZNF529, FAT2, KCNIP1, OTOP1, EDC3, UBL7, OR5AK2, SLC22A2, LMNB1, PRKCB,
IRF2, GPR65, GLTP, ZFAND3, EGFL7, EIF3H, BANK1, ADPRHL1, ATP6V1H, NFKB1, DNAJC24, SLCO2A1, ENOSF1, SCARA3, CLRN1-AS1, DNAJA4, CNTNAP1, DMD, CDCP1, RIT2, TNFSF12, TCERG1, P2RX4, KCNE1, FBXO47,
AHRR, STON1, UGT2A3, KLK5, ZBTB46, DKKL1, FXYD6, BMP6, LRRK1, WNK1, F2RL1, SPATS2L, SPOCK3, DSCR8, MAP2K5, SIRAL1, TTLL12, CYFIP2, GRAMD2B, SLC7A1, FOCAD, ITGA8, SLC43A1, MEIS1, SULT6B1,
USP49, APOBEC3H, ZDHHC13, CDCP2, IL2RB, RAB22A, CSNK1E, CD101, RBBP5, CHRNB1, PDZRN3, AUH, C4BPA, BMP8A, TSPAN11, POLDIP3, IFT74, SIPA1L2, NRP1, EXOSC3, SCCPDH, CDHR2, MICAL3, PFKFB3, BPIFC,
FAM117A, MYO3A, FCAR, GALK2, KRT74, COL6A4P2, MAGOH, NPVF, EDIL3, SLC12A2, PLEKHA2, PRKCZ, CD247, LGR4, VNN1, AKAP7, TRIM29, AIG1, LOC441167, MAN1C1, CENPF, DSEL, KLHL22, LSM11, ACSL1,
MXRA7, ANKRD26, WDSUB1, PPIL2, ZNF460, RAB12, ATL2, IMPG1, TBPL1, HEBP1, VAT1L, AOAH, TGM4, TGM5, SYNE3, MCM5, MSR1, STON1-GTF2A1L, MAP3K13, KCNS3, ENPP1, TNFAIP1, EVA1A, TRIM62, ADPRM,
CENPH, CDH18, ATP8A2, SRI, TSHR, FGD4, PLPPR5, FLT4, HTR1E, RIMS3, C4orf54, AP3D1, NCAM2, FRMD3, ONECUT3, HLA-C, RALGDS, RAPGEF4, TAFA1, DCP1B, IKBIP, AK8, CLYBL, TNF, CAND2,
DCLK2, OR5AU1, CLCN2, MAP3K21, KRT77, CFAP126, B9D2, GLRA1, LINC00536, TGFB1, FMOD, ZNF180, DDIT4L, LINC00545, PHYKPL, MYO15A, DCDC2C, UNC79, ABCB1, ECE1, ETS1, ZNF385D, WWP2, PLCL2, GNAS,
CFAP44, MTRF1, ARHGAP22, ABCF2, TENT2, CACNG5, KLF11, TRPV6, PDIA4, NKD1, SMARCA2, SLC17A1, PTPN3, GHR, EML6, CDRT4, LOC100505776, KLHL1, ITIH5, ZW10, NKAIN1, DBX2, PRR29, GFPT2, DOT1L,
SRP72, MMP24, ATP10A, CLCA2, ANKS6, PLPPR1, CD200, CRYZ, TMPRSS2, CLIC5, DEFB125, C9orf40, ATP10B, SLCO1C1, TACC2, PROX1, MYH6, SNX31, BAG3, ARHGAP39, STK38L, AOC3, SLC27A2, DRICH1, DLG1,
GP6, MAP2K6, GLCE, ASB15, YES1, ERCC1, CRTAM, MORN5, WRNIP1, SEMA5B, DCUN1D3, SPAM1, C4orf51, WNT3, ESF1, METAP2, BIVM, EFL1, TECPR2, MYO1F, HERC2P10, TMEM63C, TUB, GABRR3, EPHB6,
WDR43, ZBTB2, TBC1D5, PDGFRB, PPP4R1L, KCND3, ELOVL6, LRP5L, FOXN4, SLC24A2, INSIG2, DNAH12

Gene list: vascular disease
A cardiovascular system disease that primarily affects the blood vessels which includes the arteries, veins and capillaries that carry blood to and from the heart. (Human Disease Ontology, DOID_178)
Link: http://jjwanglab.org/gwasdb/gwasdb2/gwasdb2/go_trait/DOID:178
